neuron remodeling
Homo sapiens, Harmonizome dataset GO Biological Process Annotations 2015

The developmentally regulated remodeling of neuronal projections such as pruning to eliminate the extra dendrites and axons projections set up in early stages of nervous system development. (Gene Ontology, GO_0016322)

Link: http://amigo.geneontology.org/amigo/term/GO:0016322
Set type: biological process

Genes (9):
ABL2, RND1, EPHA8, FARP2, SCARF1, GNAQ, NTN4, ANKS1A, APP
